Phenotype: absent cardiac neural crest cells
Species: Mus musculus
Database: Mouse Genome Informatics, Mammalian Phenotype annotations of single-gene genotypes
Description: absence or loss of the cardiac neural crest cells (NCCs), a subpopulation of cranial NCCs originating from the lower hindbrain between the otic placode and third somite; cardiac NCCs contribute to the remodeling of arch arteries, septation of the cardiac OFT, closure of the ventricular septum, and innervation of the cardiac ganglia; ablation of cardiac NCCs results in cardiac outflow defects
Identifier: MP:0012750
Parent terms: is a decreased cardiac neural crest cell number

Genes whose perturbation gives this phenotype (1):
- Cited2 (Cbp/p300-interacting transactivator, with Glu/Asp-rich carboxy-terminal domain, 2): Cited2<tm1Bha>/Cited2<tm1Bha> PMID:11694877
